Compounds and their targets, DrugCentral
Organism: Canavalia ensiformis

acetohydroxamic acid: Urease (P07374; pIC50 4.76; enzyme)
dicoumarol: Urease (P07374; pIC50 4.82; enzyme)
miglitol: Alpha-mannosidase (C0HJB3; pIC50 4.12; enzyme)
